autosomal recessive intellectual developmental disorder 37
Rattus norvegicus, Rat Genome Database disease ontology annotations

An autosomal recessive intellectual developmental disorder that has material basis in homozygous mutation in the ANK3 gene on chromosome 10q21.

Identifier: DOID:0081202
Synonyms: ANK3-RELATED CONDITION; INTELLECTUAL DISABILITY-HYPOTONIA-SPASTICITY-SLEEP DISORDER SYNDROME; mental retardation, autosomal recessive 37; MRT37
Parent terms: is a autosomal recessive intellectual developmental disorder
Evidence codes: ISO sequence orthology

Genes annotated directly (2):
- Ank3 (ankyrin 3): ISO from OMIM; ISO from ClinVar PMID:23390136
- Shank3 (SH3 and multiple ankyrin repeat domains 3): ISO from ClinVar PMID:25741868
